Organism: Homo sapiens
Source: Harmonizome dataset PFOCR Pathway Figure Associations 2024
Set type: pathway
Association: protein-pathway associations extracted from figures in published literature
Measurement: association by literature curation

Genes (11):
- APC (APC regulator of Wnt signaling pathway)
- LRP5 (LDL receptor related protein 5)
- LGR4 (leucine rich repeat containing G protein-coupled receptor 4)
- SMAD4 (SMAD family member 4)
- PTH (parathyroid hormone)
- SMAD3 (SMAD family member 3)
- LRP6 (LDL receptor related protein 6)
- LGR5 (leucine rich repeat containing G protein-coupled receptor 5)
- CTNNB1 (catenin beta 1)
- LGR6 (leucine rich repeat containing G protein-coupled receptor 6)
- GRP (gastrin releasing peptide)

Gene set: PMC10311566__F1
Recent progress of peptide regulators for the Wnt/Beta-catenin signaling pathway (Pathway Figure Optical Character Recognition, )
Study: PMC10311566
Link: https://pfocr.wikipathways.org/figures/PMC10311566__F1.html
